# IL1VL

Organism: Caenorhabditis elegans
Source: WormBase anatomy annotations

Inner labial neuron

Genes expressed here (51):
- acc-2 (Acetylcholine-gated chloride channel subunit acc-2): WBPaper00060815
- agr-1 (Agrin): WBPaper00030960 | enriched, WBPaper00061340; WBPaper00061651; WBPaper00065841
- aqp-6 (Aquaporin): WBPaper00029039 | enriched, WBPaper00061340; WBPaper00065841
- arrd-4 (Arrestin C-terminal-like domain-containing protein): WBPaper00060815
- ceh-32 (Homeobox protein ceh-32): WBPaper00060123 | enriched, WBPaper00061340; WBPaper00061651; WBPaper00065841
- ceh-43 (Homeobox domain-containing protein;Homeobox protein ceh-43): WBPaper00060123 | enriched, WBPaper00065841
- ceh-48 (One cut domain family member): WBPaper00060123 | enriched, WBPaper00061340
- che-2 (WD_REPEATS_REGION domain-containing protein): WBPaper00003761 | enriched, WBPaper00061340
- D2007.2 (MSP domain-containing protein;Major sperm protein): enriched, WBPaper00061340; WBPaper00061651
- daf-1 (Cell surface receptor daf-1): WBPaper00004282
- daf-9 (3-ketosteroid oxygenase;Cytochrome P450): WBPaper00005054
- deg-1 (Degenerin deg-1): WBPaper00002711 | enriched, WBPaper00061340; WBPaper00065841
- deg-3 (Acetylcholine receptor subunit alpha-type deg-3): WBPaper00002167
- eat-20 (Abnormal pharyngeal pumping eat-20): WBPaper00003907
- eat-4 (Major facilitator superfamily (MFS) profile domain-containing protein;putative vesicular glutamate transporter eat-4): WBPaper00044482; WBPaper00060815; WBPaper00064848 | enriched, WBPaper00061340; WBPaper00065841
- egl-4 (cGMP-dependent protein kinase;cGMP-dependent protein kinase egl-4): WBPaper00005621
- egl-43 (Zinc finger protein egl-43): WBPaper00003422
- elp-1 (Echinoderm microtubule-associated protein-like elp-1;HELP domain-containing protein): WBPaper00032363
- exc-7 (RRM domain-containing protein): WBPaper00058767 | enriched, WBPaper00061340
- flp-3 (TPLGTMRF-amide): WBPaper00003889; WBPaper00024197; WBPaper00060815; 2 more | enriched, WBPaper00061340; WBPaper00061651; WBPaper00065841
- glna-3 (Putative glutaminase 3): enriched, WBPaper00061340; WBPaper00061651
- inx-12 (Innexin-12): WBPaper00034741
- lgc-55 (Ligand-Gated ion Channel): WBPaper00033406 | enriched, WBPaper00065841
- lin-41 (Protein lin-41): WBPaper00061922
- lys-1 (Lysozyme-like protein 1): WBPaper00005382
- mapk-15 (Mitogen-activated protein kinase 15): WBPaper00051560 | enriched, WBPaper00061340; WBPaper00065841
- nfya-1 (Nuclear transcription factor Y subunit nfya-1): WBPaper00064848
- nfyb-1 (Nuclear transcription factor Y subunit nfyb-1): WBPaper00064848
- nlp-11 (Neuropeptide-like peptide 11): WBPaper00004975
- nlp-41 (Neuropeptide-Like Protein): enriched, WBPaper00061651; WBPaper00065841
- nlp-6 (Neuropeptide-Like Protein): WBPaper00004975 | enriched, WBPaper00061340
- nmgp-1 (Neuronal Membrane GlycoProtein): WBPaper00062210
- oig-1 (Immunoglobulin domain-containing protein oig-1): enriched, WBPaper00065841 | uncertain
- osm-6 (Intraflagellar transport protein 52 C-terminal domain-containing protein): WBPaper00002980 | enriched, WBPaper00061340; WBPaper00065841
- pnc-1 (nicotinamidase): WBPaper00045161
- ref-2 (Zinc finger transcription factor ref-2): WBPaper00053165 | enriched, WBPaper00061340; WBPaper00065841
- sax-7 (Fibronectin type-III domain-containing protein;Neuroglian): uncertain
- sox-2 (HMG box domain-containing protein;Transcription factor sox-2): WBPaper00047042; WBPaper00048517 | enriched, WBPaper00061340; WBPaper00065841
- srab-12 (Serpentine Receptor, class AB (class A-like)): WBPaper00024667 | enriched, WBPaper00065841
- tcl-2 (T-cell defective protein 2): WBPaper00005832
- top-1 (DNA topoisomerase 1): WBPaper00040927
- tpan-1 (Antitoxin): enriched, WBPaper00061340; WBPaper00061651
- trp-4 (Ion transport domain-containing protein): WBPaper00060815 | enriched, WBPaper00061340
- trpa-1 (Ion transport domain-containing protein;Transient receptor potential cation channel subfamily A member 1 homolog): WBPaper00029313
- ttll-11 (Tubulin polyglutamylase ttll-11): WBPaper00053343
- unc-47 (Vesicular GABA transporter): uncertain, WBPaper00050266
- unc-7 (Innexin;Innexin unc-7): WBPaper00034741
- unc-8 (Degenerin unc-8): WBPaper00064848 | enriched, WBPaper00061340; WBPaper00065841
- unc-9 (Innexin;Innexin unc-9): WBPaper00034741
- Y105C5B.17 (SCP domain-containing protein): enriched, WBPaper00061651; WBPaper00065841
- zfh-2 (Zinc Finger and Homeobox;Zinc finger homeobox protein 4;Zinc finger protein): WBPaper00060123 | enriched, WBPaper00061340; WBPaper00065841

Genes expressed here: WBPaper00060123 (12):
ceh-100, ceh-18, ceh-21, ceh-30, ceh-38, ceh-39, ceh-41, ceh-44, ceh-58, ceh-74, ceh-82, ceh-88

Genes expressed here: enriched, WBPaper00061340 (194):
C43H6.6, F19G12.11, cdh-9, snt-1, hsp-16.2, zmp-5, F49C5.7, cls-1, xbx-1, rig-5, xbx-4, prp-6, tba-6, ZC132.11, nhr-154, kmo-2, dyf-5, slc-17.1, drn-1, arl-13, D2096.6, F49E12.8, F54E4.3, F32B5.1, tmem-231,
F55G1.15, Y97E10C.1, R10E11.5, C02B10.3, C31H5.5, K07C11.10, ttr-3, ZK757.2, npr-33, Y17D7B.10, T22E5.6, K05B2.2, Y53F4B.62, cah-2, cle-1, R01H2.8, mksr-1, cah-6, daf-10, sbt-1, T28D6.4, cpx-1, egl-21, unc-41, T02G5.3,
hil-7, K08F8.7, C04A11.1, tbcb-1, nssp-35, nstp-10, dhrr-1, marc-5, nhr-15, clc-31, nhr-194, K11H12.7, alr-1, C08G9.1, F22B7.9, rab-3, bbln-1, mfsd-6, mks-2, F32H2.7, lin-5, magu-3, T19C3.3, F47G4.5, cert-1,
F59F3.6, Y54G2A.26, picc-1, H03A11.2, B0563.6, nhr-213, gasr-8, F01E11.3, cest-26, T14B4.8, C35E7.4, F15G9.5, syd-1, nssp-60, lfi-1, lin-2, cla-1, glb-20, ZC581.9, Y17G7B.22, tmem-17, dsl-1, F48E3.9, msi-1, nphp-1,
dylt-2, srp-6, F22F4.5, mks-1, W01D2.3, arl-3, B0222.15, tmem-218, T19D12.6, twk-13, ccep-290, glb-14, C33A12.4, ric-19, lec-3, sdz-24, grd-12, his-35, F57B7.2, T03G11.10, vhp-1, F35A5.8, F41E7.9, Y102A11A.9, ugt-50,
ZK287.1, twk-17, acr-12, jbts-14, F53G12.4, hot-6, K01D12.7, tent-5, cfz-2, nssp-84, R11G1.1, tbc-7, B0302.5, che-13, dhhc-11, aqp-12, lron-3, frm-8, daf-19, C44B11.6, Y71G12B.31, pghm-1, fbxb-69, tppp-1, hsp-16.48,
ehs-1, T23F2.3, R07E5.17, unc-53, egl-47, sue-1, lntl-1, calf-1, W05H12.1, pfut-1, spp-2, mks-5, F55E10.5, cfh-1, tmem-138, mfb-1, igcm-4, Y54E10BL.3, hsp-16.41, C05E11.3, clc-6, Y57G11B.6, R09A8.5, C04B4.4, ZK721.3,
F13E6.2, bbs-1, C33A12.3, F59G1.4, ptp-3, tctn-1, mksr-2, klp-6, F59B10.2, ZC443.2, ZK813.5, unc-1, C25B8.8, elt-6, npr-29, gar-2, T10B5.4, gcy-28, casy-1

Genes expressed here: enriched, WBPaper00061340; WBPaper00065841 (61):
bbs-9, nphp-2, ifta-1, set-11, bbs-4, osta-1, dyf-3, F49E10.4, osm-1, mec-9, dyf-2, F31A3.5, tmem-107, ift-74, wdr-60, che-12, dhs-17, ifta-2, bbs-2, che-11, osm-12, lgc-20, C27A2.8, F09B12.5, F58H1.5,
nphp-4, mks-3, ZK1320.13, lgc-57, ZC13.2, ets-5, C14A11.5, Y57E12AR.1, lag-2, mks-6, bbs-5, lgc-58, F57B1.5, dyf-13, lhpp-1, ift-20, acc-3, dyf-1, C09D4.1, nssp-7, osm-5, dyf-11, ift-139, unc-58, C54H2.4,
bbs-8, sup-12, egl-18, sqr-1, maph-9, amt-3, ZK1067.4, ift-81, dyf-6, rab-28, che-3

Genes expressed here: enriched, WBPaper00061340; WBPaper00061651; WBPaper00065841 (23):
- AH9.6 (uncharacterized protein)
- B0393.7 (EGF-like domain-containing protein)
- C01G5.25 (uncharacterized protein)
- C45G9.11 (uncharacterized protein)
- C52G5.3 (uncharacterized protein)
- che-10 (Rootletin)
- D1081.6 (Carn_acyltransf domain-containing protein)
- dyf-18 (Protein kinase domain-containing protein)
- F35D11.1 (Protein quiver)
- F36H9.7 (UPAR/Ly6 domain-containing protein)
- F58H7.1 (Fibronectin type-III domain-containing protein)
- klp-13 (Kinesin-like protein)
- nssp-4 (uncharacterized protein)
- nssp-72 (Neuropeptide-Like Protein)
- spe-46 (uncharacterized protein)
- T05C12.11 (uncharacterized protein)
- tba-9 (Tubulin alpha chain)
- tbb-4 (Tubulin beta-4 chain)
- twk-18 (TWiK family of potassium channels protein 18)
- twk-9 (Potassium channel domain-containing protein;TWiK family of potassium channels protein 9)
- twnk-1 (SF4 helicase domain-containing protein)
- Y97E10AL.1 (Protein stum homolog)
- zchc-1A (Zinc finger C2HC domain-containing protein zchc-1A)

Genes expressed here: enriched, WBPaper00061651 (8):
- F56C4.1 (uncharacterized protein)
- flp-24 (VPSAGDMMVRF-amide)
- K04C2.3 (Nucleoporin;Nucleoporin NUP35)
- nlp-101 (Neuropeptide-Like Protein)
- nssp-44 (Neuropeptide-Like Protein)
- pgal-1 (putative peptidyl-alpha-hydroxyglycine alpha-amidating lyase pgal-1)
- secs-1 (O-phosphoseryl-tRNA(Sec) selenium transferase)
- ser-7 (G-protein coupled receptors family 1 profile domain-containing protein)

Genes expressed here: enriched, WBPaper00065841 (98):
clec-89, dmsr-6, Y113G7B.11, nssp-46, dhs-26, lgc-19, ckb-2, K09E4.4, C09B8.8, C33B4.4, cpna-1, T28A11.16, srr-6, F43H9.3, mec-8, F47F2.3, plx-2, F56F3.7, hhat-2, F02A9.7, pbo-1, Y71H2AL.2, F02A9.1, kin-32, Y64G10A.7,
nssp-39, del-3, avr-15, F43H9.4, nssp-51, F22B7.1, F54F12.2, C50C3.5, C06C3.3, H09F14.1, C18G1.1, mgl-1, R10H10.4, txt-12, Y40C5A.4, C45G9.12, lgc-9, dpy-19, ser-6, nssp-50, fkh-8, ZK616.1, T25B9.3, dop-5, Y55F3BR.6,
fbxc-41, dop-3, cam-1, kal-1, R05G6.1, daf-7, Y11D7A.8, M03E7.1, ptp-8, srsx-19, ncx-4, nhr-186, C06C3.4, C04E6.7, mca-2, vab-1, srh-182, nlp-68, lgc-10, cyp-23A1, glt-4, lon-2, Y73B6BL.270, T07D4.2, lgc-46,
F56A11.4, kcc-2, maf-1, talp-3, mgl-2, C52D10.10, W08A12.3, F11C7.6, T07F12.1, C45G9.8, K06H7.1, F45H10.5, clh-1, Y66A7A.7, dmsr-2, F02C12.2, egl-36, nspf-3, sol-1, cat-6, F57F5.3, egl-6, nep-21

Identifier: WBbt:0004549
Parent terms: is a IL1 neuron; is a head neuron; part of IL sensillum ventral left; part of anterior ganglion (post)
